Phenotype: abnormal appendicular skeleton morphology
Species: Mus musculus
Database: Mouse Genome Informatics, Mammalian Phenotype annotations of single-gene genotypes
Description: any structural anomaly of the bones of the limbs, shoulder and pelvic girdles
Identifier: MP:0009250
Parent terms: is a abnormal skeleton morphology
Child terms with annotated genes: abnormal limb bone morphology (617); abnormal long bone morphology (708); abnormal pectoral girdle bone morphology (315); abnormal pelvic girdle bone morphology (91)
Further genes annotated only to more specific terms: 927

Genes whose perturbation gives this phenotype (11):
- Bmpr1b (bone morphogenetic protein receptor, type 1B): Bmpr1b<Tn(sb-lacZ,GFP)IR3.PV50Jtak>/Bmpr1b<Tn(sb-lacZ,GFP)IR3.PV50Jtak> PMID:16179923
- can (cartilage anomaly): can/can PMID:5548212
- Ccn2 (cellular communication network factor 2): Ccn2<tm1Kml>/Ccn2<tm1Kml> PMID:12736220
- Fgfr2 (fibroblast growth factor receptor 2): Fgfr2<tm4Lni>/Fgfr2<tm4Lni> PMID:15316116
- Fgfrl1 (fibroblast growth factor receptor-like 1): Fgfrl1<tm1.1Ptew>/Fgfrl1<tm1.1Ptew> PMID:19383940
- Gena344: Gena344/Gena344<+>
- Ids (iduronate 2-sulfatase): Ids<tm1Muen>/Y PMID:17876721
- Ihh (Indian hedgehog): Ihh<tm1.1Dcha>/Ihh<tm1.1Dcha> PMID:19252479
- Kdm6b (KDM1 lysine (K)-specific demethylase 6B): Kdm6b<tm1.1Cdcn>/Kdm6b<tm1.1Cdcn> PMID:25587042
- Msx2 (msh homeobox 2): Msx2<tm1Rilm>/Msx2<tm1Rilm> PMID:10742104
- tch (tich): tch/tch PMID:2040451
